superficial stratum of r2Tr
Mus musculus (genes given as human orthologs), Harmonizome dataset Allen Brain Atlas Adult Mouse Brain Tissue Gene Expression Profiles

Set type: tissue
Association: gene-tissue associations by differential expression of gene across tissues
Measurement: gene expression by in situ hybridization

High expression (688):
TESMIN FGD4 PTBP1 IL12RB2 ANXA9 RNF24 TXNIP GDF2 IPO11 DOK3 GDAP2 MTO1 CCT6A MYO1G PRAP1 PFDN4 PTHLH TRMT10C POLR2J ABHD16B CD300LB LZTS2 SEC14L3 TMEM50B BPIFC
MALSU1 OR4K2 ZSWIM1 PRDM15 GPR82 TOP1MT RBM18 IRAG2 XPNPEP2 SLMAP RASSF10 DNAI1 LYPD5 TSPO2 QRSL1 SERPINA7 MSTN C6orf120 VPS33B PLOD2 CBLC VEGFD UBAP1 BRSK1 MMGT1
RILP AKAP7 NR1D2 OTOP2 USP36 ZFP41 HECTD1 NDUFS6 RNF216 FITM2 SLCO1A2 FHIP2A POLR1E ZNF48 TRMT44 JMY ZNF622 ADAP2 REG1B SRGAP1 SAMD4A KCTD18 CDK1 TTC21B HSP90AB1
NOG MGAT3 PROX2 COQ10A HIF1AN HPN EIF4G2 DCAF5 ACMSD RAB10 PKHD1 COPS7B ARPC5L PDE1C CDHR3 HAPLN4 HOGA1 GARS1 MTAP HAS3 PTPMT1 KIF1C PCID2 DRAXIN CEACAM1
MEIS3 CD164L2 ZNF605 PSTK SDR9C7 SEC13 RENBP FDXACB1 ZFYVE1 GPR68 SRPRA HAPLN1 AIFM1 CCR1 PCDHB11 GFOD2 MISP SCRT1 SPARCL1 LOC728637 PRMT7 L3MBTL4 TSEN2 ENTREP2 LSS
DNM2 RORC KCNAB3 UFM1 KIAA1614 TNNI2 SIM1 RSF1 JHY COX15 SLC10A5 JPT2 CLEC5A TLX1 AZIN2 PYGO1 GPAA1 ZBTB12 ZNF454 COLEC10 GHRL CNTNAP4 PKN3 ASPRV1 PKIB
FGF18 COPS9 DSCC1 GHITM CCDC120 ATP8B1 CGRRF1 LGMN B4GALT2 FKBP8 NHLRC3 RMP64 AP5Z1 NDUFB3 TIPARP ARSA MARVELD3 ASB13 CLDND2 PLK4 RHOQ PCDHGB5 SPACA4 ASXL2 PPP1R27
VEGFA CENPQ DDX56 NOP10 DNMBP SMIM8 SOCS4 COX6A1 TUFT1 TMEM267 DNAJC18 THG1L DDT OSBPL6 FLI1 PI4K2A SLC45A3 NRM GLP2R CFAP77 BCL2L15 DLAT RUVBL1 NR6A1 APEX1
MNAT1 TSEN15 HCCS UBE4B MCAT TRNP1 CCDC81 MEI1 KANK4 PM20D1 SERF2 EFR3A TPRA1 MOB2 STAC2 CHST9 FAM234A INO80C EGFL8 RAD23A SLC9A4 TDRD9 VIPAS39 CLDN17 TMEM250
ZNF646 TEX9 TIMM10B PALS1 INHBB PC PARP12 HSPA9 PVALB GUCY2F SLC9A1 SLC12A2 RAB38 ATG2A PWWP3B ERCC4 ZNF354C SLC45A4 TSC1 NOL10 BFAR IFNA4 RPL24 KRTDAP ARL13B
CCDC14 EML4 TLX3 TRIM37 LPIN3 GK ZNF212 SLC4A3 FAF1 SEPTIN10 VAMP1 FNTB UNC119B PRX TRAF3IP3 TLCD3B VAX2 PKD2L1 ZCCHC7 ANK1 CDH7 XAF1 LOC102723545 SEC11C JAGN1
SPATA20 LTV1 ZNF274 NAT9 ZDHHC1 CKAP4 SSTR3 SYNCRIP NACC2 MRPL45 GEMIN7 CFL1 DHX38 PDE3A TMPRSS7 STK35 PAPPA SPTB ERICH1 MBNL2 SAP30L WFDC9 INTS1 PKLR TFPI2
SNPH SPIRE2 CERS2 IQUB PGAP6 PLCD4 BLK CCL20 FBXW5 NLRP4 GGACT POLG2 UBQLNL SMIM3 ANKH PEAR1 PRKAA1 UBR7 PPIA PSMB5 RHBDD3 MOCOS TBC1D10B ATP1A4 CA7
IQSEC1 SLC16A11 SPDEF TAF3 TGFBRAP1 PYCR3 NSMCE4A PTCD3 SNRNP48 SPATA6 IRF1 ADSS1 SCN4B APOH SMC1A IQSEC3 ANKIB1 MUM1 SHLD2 FRAT2 TXK DDA1 ACSS2 RBMX TEN1
WDR44 LYZL1 IQCF5 DIS3L TMEM151B FAM162A ATP5MG C19orf81 CMC1 SBNO1 GEN1 ARFGEF2 FAP HAUS3 BATF3 ARL9 PRR5L IRX3 S100A3 TCAP TOGARAM1 NAPG FRMD5 CABCOCO1 S1PR2
C1orf162 SPOCK1 THEM6 UBD MAFB DENND6A ATP9A TSLIG3C MARK1 TMEM71 EIF4EBP3 TK1 PUS7L MMP12 TMEM240 DSE UTP11 BAX CDS1 PSMD14 PRKCQ SACK1A MEDAG SVIP TRMT10B
GP2 PABPC1L CAVIN3 TIMM8A UQCRHL AHCYL1 EFL1 ACSF3 PPY MRPL21 TSC22D2 BARX1 PICK1 SPAG9 GUCA2A TAF1C PIGM H2AJ FBLN2 TMEM60 TUBGCP4 DOK7 MTRR HMOX2 PRMT9
TAX1BP1 SERPINB12 TMIE RHOBTB1 DHRS4 ANKRD29 ACKR5 RBP2 ARL5A ATXN2 MECR ACRBP OSBPL9 FCMR ADAM30 COMMD5 ARMH4 RUNDC1 CISD3 PTTG1 NEK4 GTF2B TNFRSF13B RNF183 AP2M1
WFDC8 RCBTB1 C2orf69 PPP3R2 MGAT4B TP53INP2 ACAP3 DMAP1 NECTIN4 SHARPIN GPX4 ITGB1BP2 MOB1B CEP250 TAF7L CLMP SVOPL ZSWIM4 TSLIG3A UBTD1 NFASC LYSMD2 CSAD HOXD8 TMCC2
HOXC5 GAS2 INKA1 CKM LRRC8E BEND7 NEFL APOBR TTC8 HSD17B7 VPS28 RSPO4 CCDC18 METTL16 MYF6 TANGO2 NLRP10 DNAJC17 TBCB PIK3R6 KANSL3 ACOXL ACO2 RASL12 MFNG
XPO4 ELMOD3 VARS2 SLC44A1 ZNF226 PID1 LRIG2 PRCP RSBN1 C6orf47 JMJD6 MAP1B DDX42 PGLYRP2 TMEM143 HMGXB4 SMARCA2 SSC4D ZCWPW2 NUP42 AP1M1 ESYT1 NUP35 ISG20L2 MPND
PPAN ERBB3 TMEM184C NINJ1 IRAK3 PLEKHA2 EIF3B NFE2 DELE1 ZMAT1 SIGLECL1 RPGRIP1 COX11 LDLRAD3 LRIF1 EMX2 CLEC16A CTNNAL1 COL24A1 KIF6 HSD17B1 CDK16 ALKBH6 ZFP62 TEAD2
ANKRD35 DAAM2 PLEKHH1 MIDEAS PPP1R14A FUT7 LEMD2 UCK2 SLC12A9 PDHB ATL3 LRRC59 AVPR2 CCDC85B SELENOP ABHD3 ADAMTS14 IRX2 GSDMA ANKRD9 CFAP263 GIGYF2 DMP1 PACSIN2 SCFD2
CARD19 MYADML2 PHLDB2 RANBP3 SCAMP1 EMC10 PLEKHH2 PGK1 ABCG1 SPRR3 MTRES1 MARCHF2 GLRX ATP8A2 INMT TCHP MAB21L3 PPA2 HSD17B12 ANXA4 WWC1 ABCF2 SP6 MAP2K6 ALDOA
BPIFB2 SUPT4H1 FBN2 GTPBP3 SCRN2 RNASEH2A MYH4 LRP2BP KAZALD1 POC1B OMA1 ODAD3 MAB21L2 ERBB4 GNPDA1 CYP2R1 NUP214 DDX19B BCAN OSTF1 FASTK IHH IMPG2 MPPE1 ST8SIA6
REEP3 SCRT2 SF3B5 HIP1 NAA30 TKTL2 CCDC87 ACBD6 MUCL3 CTSB IL18R1 HCFC1R1 CENATAC NRN1 PDCD10 DDX20 ABRAXAS1 HAO1 CAPN2 AGR2 IL17A SHOX2 KRT222 ISL2 ACSM2A
CEP43 TULP1 KCNJ13 IL9R GALNT11 ACSL6 SAT1 FKBP7 CLDN18 MYOM2 HSPA4L SLC25A20 FNDC4 TXN MANBA DDIAS IFT88 GOLGA1 PIF1 ACSL4 SOWAHB ZUP1 JAK1 KIAA0930 NOL6
ATP12A AP5S1 LAMTOR4 TSEN54 CPLX1 CIMIP5 ABTB2 PSCA BTBD16 ELAVL3 PFN3 TOM1L2 EVI2A

Low expression (573):
CASR, RTKN2, DPPA2, HSPA2, TMEM132D, SLC22A15, PDCD1, TNFSF18, AFM, C11orf96, GATA3, LCN12, POU2F3, AKNA, DOCK7, TRIM10, TUBE1, EBI3, ARK2C, PSAPL1, EFCC1, GPA33, PNRC2, CEP112, PCSK4,
BLOC1S4, PBK, PCCA, MYL12B, MVP, OR4K1, LDHA, NDUFB10, AASS, CD300C, LSP1, CDCA4, PHF7, VPS51, DYRK2, DNAL1, IL21R, GLRX2, CXCR4, STAG2, NTRK2, C6orf141, PKHD1L1, ACVR2B, NT5DC1,
KCNMB1, TRIM8, PCDHGA11, BMP3, PTX3, PODNL1, CYSLTR2, ZNF512B, SNORC, SCN2B, POSTN, KPNA7, CCND1, ACTN1, OS9, NOL4L, PAPLN, OTX1, ZNF384, GPR19, OMP, ZNF560, CELF4, TMEM74, CXADR,
SREBF2, HTATIP2, SRD5A2, CCNYL1, GRK4, DAPK2, PROK2, TTPAL, ADAM10, KRTAP15-1, RNASE10, PHF8, HEMGN, CRYM, COL6A6, TBC1D32, MSH5, LENG1, CCDC97, MNX1, TNFSF15, THAP2, RFC1, LOC100506944, MAEL,
CFAP300, TP53RK, LEPR, VWDE, UCN3, SPRN, EXOC3, OR4K5, TRIM27, ZDHHC22, ASPM, DNAH9, MCM4, HAUS2, ANKRD39, CFAP251, DCAF15, IL7R, ARHGAP26, TMEM50A, SPACA3, ZNF513, ZNF707, GLT1D1, MORN1,
RCOR2, CBLL1, MMD2, R3HDM1, QTGAL, ABHD17C, MAP3K12, GRPEL2, ZNF593, PIK3C2G, SPRED3, PLEKHM3, DPY19L2, RIMKLB, RAPGEFL1, CPNE8, ZFP36L2, PKD1L2, BTBD8, HNF4G, RCN1, HOXC6, XKR9, FOXF1, MYBPHL,
LRRC30, GRAMD2A, OR10V1, NT5DC3, PCDHB5, TLR9, TBXT, PPEF2, DRC1, FABP1, ZW10, CERS5, CCR10, GAPT, HOXD13, TIMP2, LHFPL1, FAM217B, PDZRN4, PMS1, TYRP1, RHBDD1, ALG10, GALNT18, RNF151,
SLC10A1, ELP5, SFRP4, LGSN, RPL35, GPC3, CD2AP, SYT10, RFX3, TAC3, CAMKK2, PAXX, SPTSSA, TMED3, ATOH8, MCM2, FOSB, KIAA0753, DCX, IL12RB1, TSPAN11, VIP, RBM15, ADCY4, PITX2,
P2RX1, SPATA25, CD109, MAGEB16, C8orf74, TRPC4, RNF114, GATAD2B, MICU2, PRRC2B, ZDHHC12, ZDHHC11, FER, MS4A7, MADD, RRAS, POU5F2, OPN4, CLINT1, LIN7C, PLCB3, GRB2, NFKBIL1, LDB1, TIFA,
MGAM, INAVA, NEURL4, ST14, CD300LG, CEBPE, FADS2, ART1, CFAP299, BOK, CREB3L1, KRT28, P2RX2, FLRT1, MACROD2, CCNK, MAP3K2, BTF3L4, KCNA4, KNSTRN, ZNF319, RAB11FIP4, NR2E1, WIPI2, SCGB3A1,
OSTM1, RGMA, DOHH, ANKRD1, PARVB, PSORS1C2, SCN2A, ADAMTS18, C2CD4A, KIF15, ANKRD6, SUN3, CACNA1E, CNTLN, UPK3B, BIRC3, MEX3D, VAMP2, RXFP1, MAP9, SLC39A6, MUSK, FANCB, NADK, MSS51,
C11orf91, CDC42EP4, AGO1, MMP16, TXN2, SPRY2, FAM117B, LUM, EXOC6, PLA1A, CAMK1, GPR62, SOCS3, CNIH2, URM1, OR4C45, ZC2HC1B, SUSD2, GP6, SLC22A23, PRXL2A, AGAP2, MED16, RBM7, RPRM,
VPS29, FMNL3, SPOCK3, TRUB1, PTPN1, LIN9, DNAH2, FAM181B, BATF2, CACNA1H, OR6B1, TRHDE, TET2, FOXL1, ARSJ, GAD2, VLDLR, ADORA2A, LOC730159, COP1, TBC1D21, CLIC1, ZNF804B, FAM76A, LINGO2,
PKD1L1, TWIST2, GPR179, DDN, YBX3, YRDC, MECP2, HPCAL4, SFXN1, ZNF235, A3GALT2, TEX264, OR5AR1, CTC1, RSBN1L, GARIN1B, CDH10, RAB29, PDYN, GUCY1B1, RSPH3, TXNDC17, SH3RF1, TM4SF5, POF1B,
UGGT2, NAGK, FGD5, RAMP2, CACNA1D, FXYD6, GRIA1, MAP3K5, LGALS9B, OCEL1, ATG9B, ABCA12, KCNH3, SNTG2, OR2V2, CDH11, TMEM253, PCLAF, KLHDC8B, IL10, SLC1A3, COPZ2, HSPA12B, CYP17A1, RRP15,
FAM216A, VKORC1, PRR3, DACT1, FXR2, ADGRB3, SYNPO, SLC16A9, KPNB1, TNIK, UBE2K, ALX4, TMEM176B, BRINP2, OTULINL, LRTM1, STX1A, ZNF775, MAGEE2, COPZ1, CTSC, WDR4, OR56A3, PPP4R2, PGRMC1,
PRPS1L1, SGSM2, MAP3K8, SYCE3, GNB4, PGLYRP3, IPO5, GTF2I, SAYSD1, RIN3, PRKG2, ASB4, DUSP14, KAT8, TRMT1, POU5F1, DOK2, PJA2, LIMD1, RBM4B, PIAS2, NSG2, PIK3IP1, TMEM138, CYS1,
MINAR2, VHL, TMEM95, SUSD4, OR51D1, PTK2B, RPL30, LRRC55, OR10Q1, GAP43, LRRC63, PSD, SCGN, PPP1R1B, PHKA1, HYCC1, SMOC2, CFAP95, BPIFB4, CHRNA10, RIPK1, MOSPD2, MS4A13, PITPNM3, FEZF1,
MYO1A, IRF8, OSGIN2, ZNF3, HSF2, SNCA, PRKCE, AUNIP, PEBP4, PDGFC, OTUB2, TMEM217, SMARCA1, IL1RAPL1, FZD5, SMCO1, TNFSF13, SPATA31G1, ATAD2, SMAD2, GPR176, USP46, ATE1, ADARB2, GRIK5,
ACIN1, H2BC17, NIPAL3, ERP29, TECPR2, BRD9, TMA7, ZNF462, GORASP2, SLC35B3, KRT8, ABHD12B, SH2D6, TRUB2, ADH4, ARL15, SHPRH, S100A13, CTXN1, CCNG2, TTLL10, CDK15, BCL2, GPC4, TMEM64,
SNX13, GRIP1, MAP2K1, DAPP1, BOLA1, EEIG1, CNTN3, RPS6KA6, EBPL, CORT, ADGRD1, NXPH1, NTRK3, STON1, RPAP3, CLEC18B, MID1, IQCF1, SLC38A7, RAMP1, SCML4, SRSF2, BLOC1S1, TMEM231, ALKBH8,
BCL11A, SP4, FNDC3A, DRD3, ARHGDIA, PLAUR, UGT2A2, RBM44, TMC7, KHSRP, KLKB1, TESK1, MCFD2, MRPL50, PGC, ADGRF1, EPHX3, MTA1, SYNGAP1, ZNF628, RPS6KA4, SLC6A7, BRI3, RIPK3, BPTF,
XBP1, RNASE2, RTL5, NBEA, GRID1, EGR3, MAPK7, KRT15, IGFBP3, LRRC7, VIPR1, CACNB3, SMARCA5, SACK1E, MARK2, CRELD2, TLCD2, HPGD, MC3R, C6orf62, HMGN1, PPP1R26, OR4N5
